abnormal thalamus morphology
Rattus norvegicus, Rat Genome Database, Mammalian Phenotype annotations

any structural anomaly of the large ovoid mass of paired bodies containing mostly grey matter and forming part of the lateral wall of the third ventricle of the brain

Identifier: MP:0000832
Parent terms: is a abnormal diencephalon morphology

Genes whose perturbation gives this phenotype (1):
- Ngly1 (N-glycanase 1): PMID:32259258
